# GOBP_ENTEROENDOCRINE_CELL_DIFFERENTIATION

Organism: Homo sapiens
Source: MSigDB 2026.2.Hs, GO biological process

enteroendocrine cell differentiation

Members (28):
AKT1, ARX, BAD, BMAL1, BMP4, BMP5, BMP6, CDH2, CDK6, CLOCK, DLL1, GSK3A, GSK3B, INSM1, MIR541, MNX1, NEUROD1, NEUROG3, NKX6-1, PAX4, PAX6, PDPK1, PDX1, PERCC1, RFX3,
RFX6, RHEB, ZNF800

Exact source: GO:0035883
